# Erectile Dysfunction

Organism: Homo sapiens
Source: Harmonizome dataset dbGAP Gene-Trait Associations
Set type: trait
Association: gene-trait associations curated from genetic association studies
Measurement: genetic association by data aggregation from genome-wide association and other genetic association studies

Genes (9):
FSHR, TTC7A, PTGFRN, LRP1B, RMDN2, AOPEP, GLI2, CELA2A, CNNM3
